GO term: STING complex
Species: Macaca mulatta
Database: Gene Ontology annotations
Description: A protein dimer containing two STING monomers. It binds cyclic purine di-nucleotides. Activation of the sting complex by 2',5'-3'-5'-cyclic GMP-AMP activates nuclear transcription factor kB (NF-kB) and interferon regulatory factor 3 (IRF3) which then induce transcription of the genes encoding type I IFN and cytokines active in the innate immune response.
Identifier: GO:1990231
Synonyms: stimulator of interferon genes complex
Parent terms: is a membrane protein complex; part of cytoplasmic vesicle membrane
Aspect: cellular component
Evidence codes: IEA electronic annotation

Genes annotated directly (1):
- STING1 (stimulator of interferon response cGAMP interactor 1): part of, IEA
